Myeloid cell, Colorectum, Colorectal Cancer
Homo sapiens, CellMarker 2.0

Cell Ontology: CL:0000763
Papers: Integrating single-cell datasets with ambiguous batch information by incorporating molecular network features. Briefings in bioinformatics 2021 (PMID 34553223)
Tissue: Colorectum
Condition: Colorectal Cancer

Marker genes (5):
- CD14 (CD14 molecule): experiment (PMID 34553223)
- CD4 (CD4 molecule): experiment (PMID 34553223)
- CD63 (CD63 molecule): experiment (PMID 34553223)
- CST7 (cystatin F): experiment (PMID 34553223)
- MS4A7 (membrane spanning 4-domains A7): experiment (PMID 34553223)
